# glucuronate-2-sulfatase activity

Organism: Homo sapiens
Source: Gene Ontology annotations
Aspect: molecular function
Evidence codes: IBA biological aspect of ancestor; IEA electronic annotation; IMP mutant phenotype

Catalysis of the hydrolysis of the 2-sulfate groups of the 2-O-sulfo-D-glucuronate residues of chondroitin sulfate, heparin and heparitin sulfate.

Genes annotated directly (1):
- ARSK (arylsulfatase family member K): enables, IMP PMID:28055182; IMP PMID:34916232; IEA; IBA

Identifier: GO:0015024
Synonyms: glucuronate-2-sulphatase activity
Parent terms: is a sulfuric ester hydrolase activity
